Organism: Macaca mulatta
Source: Gene Ontology annotations
Aspect: molecular function
Evidence codes: IBA biological aspect of ancestor; IEA electronic annotation

Genes annotated directly (1):
- UBA6: enables, IEA; IBA

GO term: FAT10 activating enzyme activity
Catalysis of the activation of the small ubiquitin-related modifier FAT10, through the formation of an ATP-dependent high-energy thiolester bond.
Identifier: GO:0019780
Parent terms: is a ubiquitin-like modifier activating enzyme activity
